cellular phenotype
Mus musculus (genes given as human orthologs), Harmonizome dataset MPO Gene-Phenotype Associations

Link: http://www.informatics.jax.org/searches/Phat.cgi?id=MP:0005384
Set type: phenotype
Association: gene-phenotype associations from phenotyping studies of knockout mice
Measurement: association by various assays depending on phenotype

Genes (2625):
A1CF, A4GNT, AATF, ABCA1, ABCA12, ABCB10, ABCB6, ABCB7, ABCC9, ABCG1, ABCG5, ABHD2, ABHD5, ABL1, ACACB, ACADS, ACADVL, ACD, ACOT11, ACP1, ACP2, ACSS1, ACTC1, ACTN4, ACVR1,
ACVR1B, ADAM17, ADAM8, ADAMTS20, ADAR, ADCY10, ADCY3, ADCYAP1, ADGRF5, ADGRG1, ADGRG2, ADGRG6, ADIPOQ, ADM, ADORA2B, ADRA1B, ADRA2B, ADRB2, ADRM1, AEBP1, AFG3L2, AGA, AGER, AGFG1, AGO4,
AGR2, AGTR2, AHCTF1, AHI1, AHR, AHSP, AICDA, AIFM1, AIFM2, AIP, AIRE, AIRN, AJUBA, AK1, AK7, AKAP4, AKR1A1, AKT1, AKT2, AKT3, ALDH18A1, ALDH1A2, ALDH2, ALKBH1, ALKBH2,
ALKBH5, ALMS1, ALOX5, ALX3, AMBRA1, AMER1, AMN, AMOT, AMOTL1, AMPD3, ANGPT2, ANGPTL2, ANKH, ANP32B, ANTXR1, ANTXR2, ANXA7, AOC3, AP2M1, AP3B1, AP3D1, APAF1, APBB1, APC, APC2,
APEX1, APEX2, APLF, APOA1, APOB, APOE, APOF, APP, APPL1, APTX, AQP7, AR, ARCN1, ARFGEF2, ARFRP1, ARHGAP1, ARHGAP32, ARHGEF15, ARHGEF4, ARID3A, ARID3B, ARID4A, ARID4B, ARID5B, ARIH2,
ARL6, ARL6IP5, ARNT, ARNT2, ARPC3, ARSB, ARSG, ARX, ASAH1, ASCL1, ASCL2, ASH2L, ASIC3, ASIP, ASS1, ASTN1, ASXL1, ASZ1, ATAD5, ATAT1, ATE1, ATF4, ATF6, ATF6B, ATG16L1,
ATG4B, ATG4C, ATG5, ATG7, ATG9A, ATM, ATMIN, ATOH1, ATOH7, ATP1A4, ATP1B2, ATP2A2, ATP2B2, ATP2C1, ATP6V0D2, ATP7A, ATP8B3, ATR, AURKA, AURKB, AVEN, AXIN1, AZI2, B3GNT2, B3GNT6,
B4GALT1, B9D1, BACE1, BACE2, BACH1, BAD, BAG3, BAG6, BARX1, BASP1, BATF3, BAX, BAZ1B, BBC3, BBS1, BBS2, BBS4, BBX, BCAR1, BCL11A, BCL11B, BCL2, BCL2L1, BCL2L11, BCL2L12,
BCL2L2, BCL6, BCLAF1, BCO2, BCS1L, BDKRB2, BDNF, BECN1, BHLHA9, BHLHE22, BHLHE23, BICC1, BID, BIRC3, BIRC5, BIRC6, BLM, BLNK, BLOC1S3, BLOC1S4, BLOC1S5, BLOC1S6, BMAL1, BMF, BMP4,
BMP8A, BMP8B, BMPR1A, BMPR1B, BNIP3, BNIP3L, BOLL, BPTF, BRAF, BRAP, BRCA1, BRCA2, BRD1, BRD2, BRK1, BRWD1, BSCL2, BST2, BSX, BTRC, BUB1, BUB1B, BUB3, C1QA, C1QBP,
C2CD3, C3, C5AR2, CACFD1, CACNA1A, CACNA1C, CACNA1D, CACNG2, CACYBP, CADM1, CADPS2, CALCRL, CALR, CAMK2D, CAMK2G, CAMK4, CAMP, CAPG, CAPN1, CAPNS1, CAPRIN1, CASP12, CASP2, CASP3, CASP4,
CASP6, CASP7, CASP8, CASP9, CAST, CAT, CATSPER1, CATSPER2, CAV1, CAV2, CAV3, CAVIN1, CAVIN2, CAVIN3, CBFB, CBL, CBS, CBX2, CBX7, CBX8, CBY1, CC2D1A, CCBE1, CCDC137, CCDC169-SOHLH2,
CCDC39, CCDC40, CCDC47, CCDC86, CCDC88A, CCKAR, CCL13, CCM2, CCN1, CCN2, CCN3, CCNA1, CCNA2, CCNDBP1, CCNE1, CCNF, CCNG1, CCNI, CCR1, CCR10, CCR2, CCR3, CCR5, CCR7, CCRL2,
CCS, CD151, CD200, CD22, CD247, CD27, CD274, CD28, CD34, CD36, CD38, CD3E, CD3G, CD40LG, CD44, CD47, CD59, CD69, CD74, CD79A, CDC14B, CDC20, CDC25A, CDC42, CDC45,
CDC73, CDCA8, CDH1, CDH23, CDH4, CDH5, CDK1, CDK11A, CDK16, CDK2, CDK2AP1, CDK4, CDK5R1, CDK5RAP2, CDK6, CDK7, CDKAL1, CDKN1A, CDKN1B, CDKN1C, CDKN2A, CDKN2B, CDKN2C, CDKN2D, CDON,
CDX2, CEACAM1, CEBPA, CEBPB, CEBPD, CEBPE, CELSR1, CELSR3, CEND1, CENPA, CENPC, CENPE, CEP290, CERKL, CERS1, CERS6, CERT1, CFL1, CFLAR, CFTR, CHAF1A, CHD2, CHD7, CHD8, CHDH,
CHEK1, CHEK2, CHFR, CHI3L1, CHMP5, CHN1, CHN2, CHORDC1, CHRD, CHRNA7, CHST14, CHST2, CHST4, CHTF18, CHUK, CIB1, CIMAP3, CIRBP, CIROZ, CISD1, CISD2, CIT, CITED1, CITED2, CKM,
CKS1B, CLASP2, CLCN5, CLCN6, CLCN7, CLDN15, CLDN18, CLDN4, CLEC2D, CLIC4, CLIP1, CLIP2, CLN3, CLNS1A, CLOCK, CLP1, CLPP, CLTRN, CMKLR1, CNBD2, CNBP, CNGB3, CNN1, CNN2, CNOT3,
CNOT7, CNR1, CNTF, CNTN1, CNTNAP2, COIL, COL10A1, COL13A1, COL18A1, COL1A1, COL4A1, COL4A3, COL5A3, COL6A3, COL8A2, COMMD3-BMI1, COPS2, COPS5, COPS6, COPS8, COQ7, COQ9, CORO1A, COX17, COX7A1,
CP, CPAP, CPEB1, CPLX1, CPT1C, CRADD, CRB3, CREB3L1, CREBBP, CRH, CRIM1, CRIPTO, CRISP1, CRLF2, CRMP1, CRPPA, CRTAC1, CRTC3, CRYAA, CRYAB, CRYBB2, CSF1, CSF1R, CSF2, CSF3R,
CSK, CSNK2A2, CSPG4, CST6, CSTB, CTBS, CTC1, CTCF, CTCFL, CTF1, CTH, CTNNB1, CTNNBIP1, CTNND1, CTNS, CTSA, CTSB, CTSC, CTSD, CTSV, CTTN, CUL1, CUL3, CUL4A, CUL4B,
CUL7, CUL9, CUX2, CX3CL1, CX3CR1, CXADR, CXCL10, CXCL12, CXCL13, CXCR2, CXCR3, CXCR4, CXCR5, CYCS, CYLD, CYP11A1, CYP11B1, CYP17A1, CYP19A1, CYP20A1, CYP26B1, CYP27B1, CYSLTR1, CYTIP, DAAM1,
DAB1, DAB2, DAB2IP, DACT2, DAD1, DAGLA, DAGLB, DAP3, DAPK1, DAW1, DAXX, DAZAP1, DCAF1, DCBLD2, DCC, DCK, DCLK1, DCLRE1A, DCLRE1C, DCN, DCSTAMP, DCTN1, DDB2, DDIT3, DDIT4,
DDR1, DDR2, DDX11, DDX17, DDX25, DDX4, DEF6, DEGS1, DERL2, DFFA, DFFB, DGCR8, DHRS2, DHX58, DHX9, DIAPH1, DIAPH3, DICER1, DIDO1, DIO3, DKC1, DKK2, DLC1, DLG4, DLG5,
DLK1, DLL1, DLL4, DLX5, DMBT1, DMD, DMRTA2, DMRTC2, DNA2, DNAAF2, DNAAF3, DNAAF4, DNAH11, DNAH5, DNAI1, DNAJC15, DNASE1, DNASE1L2, DNASE1L3, DNASE2, DNM1L, DNM2, DNMT1, DNMT3B, DOCK1,
DOCK2, DOK1, DOT1L, DPCD, DPH1, DPPA3, DPY19L2, DRD1, DRD2, DSC1, DSCAM, DSCC1, DSG2, DSG3, DST, DSTN, DTX1, DUSP1, DUSP4, DUSP6, DYM, DYNC1LI1, DYNC2H1, DYNC2LI1, DYNLL1,
DYNLT2, DZIP1, E2F1, E2F2, E2F3, E4F1, EBF2, ECSCR, ECSIT, EDAR, EDIL3, EDNRA, EDNRB, EEF1A2, EEF1E1, EEF2, EFHC1, EFNA2, EFNA5, EFNB1, EFNB2, EFNB3, EGFR, EGLN2, EGLN3,
EGR1, EGR2, EGR4, EHD1, EHD4, EHHADH, EHMT2, EIF2AK2, EIF2AK3, EIF2S2, EIF4E, EIF4EBP1, EIF4G2, EIF4G3, EIF6, ELAVL1, ELAVL4, ELMO1, ELOA, EMG1, EMX2, EN1, ENAH, ENDOG, ENO4,
ENPP2, ENTPD5, EP300, EPB41L5, EPCAM, EPG5, EPHA4, EPHA8, EPHB1, EPHB2, EPHB3, EPM2A, EPO, EPOR, EPPK1, EPS15, EPS8, ERBB2, ERBB3, ERCC1, ERCC2, ERCC3, ERCC4, ERCC6, ERCC8,
ERF, ERI1, ERN1, ERO1A, ESAM, ESCO1, ESCO2, ESPL1, ESR1, ESR2, ESRRA, ESRRG, ETS1, ETV2, ETV5, EVC2, EVL, EWSR1, EXO1, EXT1, EXTL2, EYA1, EZH2, F2R, F2RL1,
F3, FABP3, FADD, FADS1, FAF1, FAH, FAHD2B, FAIM, FAM107B, FANCA, FANCC, FANCD2, FANCG, FANCL, FANCM, FAS, FASLG, FAT4, FBLIM1, FBLN5, FBN2, FBXL5, FBXO4, FBXO45, FBXO5,
FCER2, FCGR1A, FCGR2B, FCMR, FEN1, FENDRR, FERD3L, FERMT1, FERMT2, FEV, FEZF1, FEZF2, FFAR2, FGF10, FGF13, FGF16, FGF18, FGF2, FGF6, FGF8, FGF9, FGFR1, FGFR3, FGFR4, FGFRL1,
FHL5, FIGN, FKBP4, FKBP8, FKRP, FKTN, FLG, FLNA, FLNB, FLOT1, FLOT2, FLRT2, FLRT3, FLT1, FMN1, FMR1, FN1, FN3K, FNDC3B, FNIP1, FNTB, FOLR1, FOS, FOSL2, FOXA1,
FOXA2, FOXC1, FOXD3, FOXG1, FOXI1, FOXI3, FOXJ1, FOXJ3, FOXK1, FOXM1, FOXN1, FOXN4, FOXO3, FOXP2, FOXP3, FPR1, FPR2, FRAS1, FSCN1, FSHR, FST, FTH1, FUS, FUT4, FUT7,
FUZ, FXN, FYB1, FZD4, FZD9, FZR1, G2E3, G3BP1, G6PD, GAA, GAB1, GAB2, GABPA, GADD45A, GADD45G, GADD45GIP1, GAK, GAL, GAL3ST1, GALC, GALNS, GALNT1, GAMT, GAN, GAP43,
GAS1, GAS6, GATA1, GATA3, GATA4, GATA6, GATM, GBA2, GBE1, GBX2, GCLC, GCLM, GCM1, GCM2, GCNT1, GDF11, GDF3, GDNF, GDPD5, GFI1, GFI1B, GFRA3, GFY, GGN, GIGYF2,
GINS1, GINS4, GIPC1, GIT2, GJA1, GJC1, GLA, GLB1, GLI2, GLI3, GLIPR1, GLIS2, GLIS3, GLMN, GLMP, GLRA1, GLRB, GLRX, GLRX3, GMCL1, GMNN, GNAI2, GNAS, GNB1, GNL3,
GNPAT, GNPNAT1, GNPTAB, GNRHR, GOLGA3, GOPC, GP1BA, GPC3, GPHN, GPM6A, GPR132, GPR34, GPR37, GPR37L1, GPR55, GPR68, GPSM2, GPSM3, GPX1, GPX4, GPX7, GRB10, GRB2, GREM1, GRHL3,
GRIA2, GRID2, GRIN1, GRK1, GRM1, GRM2, GRN, GRXCR1, GSN, GSTA4, GSTM5, GSTZ1, GSX2, GTF2A1, GTF2I, GTSF1, GUCA2A, GUSB, GYS1, GZMB, H1-2, H19, H2AX, H2BC11, H3-3A,
HADH, HAND1, HAND2, HAP1, HAT1, HAVCR2, HAX1, HBA1, HCST, HDAC1, HDAC2, HDAC3, HDAC8, HDGFL2, HELLS, HERC4, HES1, HEXB, HFE, HGF, HGS, HHEX, HIF1A, HIF1AN, HINT1,
HIP1, HIPK1, HIPK2, HIPK3, HIVEP3, HLA-DOA, HLA-DQB1, HLTF, HMBOX1, HMGB1, HMGN1, HMOX1, HNF1A, HNF4A, HOOK1, HOPX, HORMAD1, HORMAD2, HOXA1, HOXA11, HOXA2, HOXB1, HOXB13, HP, HPCA,
HPGD, HPRT1, HPS1, HPS4, HR, HRK, HSD11B2, HSD17B12, HSF1, HSF2, HSP90AA1, HSP90B1, HSPA1A, HSPA1B, HSPA4, HSPA5, HSPB1, HSPB2, HSPB8, HSPD1, HSPG2, HTATIP2, HTR2B, HTRA2, HTT,
HUS1, HYDIN, HYOU1, ICAM1, ID1, ID2, ID4, IDO1, IDS, IDUA, IFIH1, IFNG, IFNGR1, IFT122, IFT172, IFT38, IFT54, IFT57, IFT88, IGF1, IGF1R, IGF2, IGF2BP1, IGF2R, IGFBP1,
IKBKB, IKBKE, IKBKG, IKZF1, IL10, IL10RB, IL13, IL15RA, IL17C, IL17RA, IL17RB, IL18, IL1R1, IL1RN, IL2, IL20RA, IL3, IL34, IL4, IL4R, IL6, IL6R, IL6ST, ILDR2, ILF3,
ILK, IMMP2L, INCA1, ING1, ING2, INPP4B, INPP5D, INPP5E, INPP5F, INPP5K, INS, INSIG1, INSL6, INSM1, INTU, INVS, IP6K2, IQGAP2, IRAK1, IRAK4, IRF1, IRF3, IRF6, IRS1, IRS2,
ITGA1, ITGA11, ITGA2, ITGA2B, ITGA4, ITGA5, ITGA6, ITGA8, ITGAL, ITGAM, ITGB1, ITGB2, ITGB3, ITGB4, ITGB5, ITGB7, ITGB8, ITPA, ITPR1, ITPRIP, ITSN1, IVNS1ABP, JAG1, JAK2, JAK3,
JARID2, JDP2, JMJD1C, JMJD6, JUN, JUND, KAT14, KAT2A, KAT6A, KAT6B, KAT7, KAT8, KATNB1, KAZN, KCNA1, KCNA3, KCNA5, KCNJ6, KCNMA1, KCNQ1OT1, KCNU1, KDF1, KDM1A, KDM2B, KDM3A,
KDM4B, KDM4D, KDM5A, KDM8, KIAA0586, KIDINS220, KIF14, KIF18A, KIF19, KIF20B, KIF21B, KIF22, KIF26A, KIF2A, KIF3A, KIF3B, KIF5A, KIF5B, KIF5C, KIF7, KIFAP3, KIT, KITLG, KL, KLC1,
KLF10, KLF13, KLF3, KLF5, KLF6, KLF7, KLK9, KMT2A, KMT2B, KMT2C, KMT2E, KRAS, KRT14, KRT16, KRT17, KRT19, KRT7, KRT9, KSR1, L1CAM, LAMA1, LAMA2, LAMA4, LAMA5, LAMB2,
LAMC1, LAMC2, LAMP2, LAMTOR1, LARP7, LATS1, LATS2, LBR, LBX1, LCLAT1, LCN2, LDLR, LECT2, LEF1, LEMD3, LEP, LEPR, LGALS3, LGMN, LGR4, LHB, LHCGR, LHX5, LHX6, LHX9,
LIF, LIG1, LIG3, LIG4, LILRB3, LILRB4, LIMK2, LIMS1, LIN28A, LIN7C, LIN9, LIPE, LITAF, LLGL1, LMAN1, LMBRD1, LMNA, LMNB1, LMNB2, LMO2, LMX1A, LMX1B, LPP, LRIG1, LRP2,
LRP5, LRP8, LRRK2, LSM10, LSM11, LSP1, LTB4R, LTB4R2, LTBP4, LUM, LYNX1, LYST, LZTS1, M1AP, M6PR, MAB21L4, MAD1L1, MAD2L1, MAD2L2, MAEL, MAFB, MAFG, MAGED1, MAGEL2, MAGOH,
MAN2B1, MANBA, MAOB, MAP1B, MAP1S, MAP2K1, MAP2K2, MAP2K3, MAP2K4, MAP2K5, MAP2K6, MAP3K1, MAP3K12, MAP3K5, MAP3K6, MAP3K7, MAP3K8, MAP4K5, MAPK1, MAPK10, MAPK11, MAPK14, MAPK3, MAPK7, MAPK8,
MAPK8IP1, MAPK8IP3, MAPK9, MAPKAP1, MAPKAPK2, MAPKAPK5, MAPT, MARCHF5, MARCO, MASTL, MAX, MBD1, MBD4, MBOAT7, MBTPS1, MC1R, MCM10, MCM2, MCM3, MCM4, MCM6, MCM7, MCM8, MCM9, MCPH1,
MCU, MDC1, MDGA1, MDGA2, MDK, MDM2, MDM4, MECOM, MECP2, MED1, MED12, MED22, MED23, MED24, MED30, MED31, MEFV, MEG3, MEGF8, MEIG1, MEIOB, MEN1, MERTK, MESP2, MEST,
MET, METAP2, MFGE8, MFN1, MFN2, MFSD2A, MFSD8, MGAT3, MGAT4A, MIA3, MIB1, MIER1, MIF, MIR144, MIR155, MIR184, MIR223, MIR34A, MIR378A, MIR451A, MIS18A, MKKS, MKS1, MLH1, MLKL,
MMP13, MMP14, MMP24, MMP28, MMP7, MMP9, MMUT, MNS1, MNT, MNX1, MORC1, MORF4L1, MOV10L1, MPG, MPI, MPIG6B, MPP1, MPP4, MPV17, MPZ, MRC2, MRE11, MRTFA, MRTFB, MSH2,
MSH3, MSH5, MSRA, MSRB1, MSRB3, MSTN, MT-CO1, MT-ND2, MT-ND6, MTA1, MTA2, MTERF2, MTF1, MTF2, MTFR1, MTHFD1, MTM1, MTOR, MTSS1, MTUS1, MUC2, MUC5B, MUS81, MUSK, MUTYH,
MXD3, MXI1, MYB, MYBL1, MYC, MYCBP2, MYCN, MYD88, MYF5, MYH10, MYH11, MYH9, MYMK, MYO1F, MYO6, MYO7A, MYO9B, MYSM1, NABP2, NACA, NAGLU, NAGPA, NANOG, NBEAL2, NBN,
NBR1, NCAM1, NCAPG2, NCAPH, NCEH1, NCF1, NCKAP1, NCKAP1L, NCKIPSD, NCOA3, NCOA5, NCOA6, NCOR2, NCSTN, NDE1, NDN, NDRG1, NDUFA13, NDUFAF2, NDUFS4, NDUFS6, NEAT1, NECTIN2, NEDD9, NEFH,
NEFM, NEIL3, NEK7, NES, NEU1, NEU4, NEURL1, NEUROD1, NEUROG2, NFAT5, NFE2L1, NFE2L2, NFIA, NFKB1, NFKB2, NFKBIA, NFKBID, NFYA, NGEF, NGFR, NHEJ1, NHLRC1, NID1, NINJ1, NIPBL,
NIT1, NKX2-1, NKX2-2, NKX2-3, NKX2-5, NKX2-8, NKX3-1, NKX3-2, NLE1, NLN, NLRC4, NLRP12, NLRP3, NLRP6, NME5, NME7, NMNAT2, NNT, NOA1, NOC3L, NOD2, NOG, NOL3, NONO, NOS1,
NOS2, NOS3, NOTCH1, NOTCH2, NOTO, NOVA1, NOX4, NPAS4, NPC1, NPC2, NPHP1, NPHP3, NPHP4, NPM1, NPR1, NPY1R, NPY2R, NQO1, NR1D1, NR1H2, NR1H3, NR1H4, NR1I2, NR1I3, NR2E1,
NR2E3, NR2F1, NR3C1, NR4A3, NR5A1, NRARP, NRAS, NRF1, NRG1, NRIP1, NRN1, NRP1, NRP2, NSUN7, NTAN1, NTF4, NTHL1, NTN4, NTRK2, NUDT1, NUMB, NUP210L, NUPR1, NUSAP1, NXF2,
NXN, OAZ3, OCA2, ODAD2, ODAD3, ODC1, ODF1, ODF2, OGG1, OGT, OLIG2, OLIG3, OMA1, OPA1, OPA3, OPRM1, OR8A1, ORAI1, OSCAR, OSR1, OTC, OTUD7B, OTULIN, OVOL2, OXCT1,
P2RX7, P2RY13, P2RY2, P4HA1, PA2G4, PABPC1L, PACS2, PAFAH1B1, PAFAH2, PAK1IP1, PAK2, PAK4, PALB2, PALLD, PANK1, PANX1, PAPOLB, PAQR3, PARG, PARK7, PARL, PARP1, PARP14, PARP2, PATZ1,
PAWR, PAX1, PAX2, PAX3, PAX5, PAX6, PAX7, PAX8, PAXIP1, PCDH15, PCLAF, PCMT1, PCSK2, PCSK5, PCTP, PDCD1, PDE4B, PDE4D, PDGFRA, PDGFRB, PDIA3, PDK4, PDS5A, PDS5B, PDSS2,
PDX1, PDZD7, PEA15, PECAM1, PEG10, PEG3, PELI1, PELI3, PELO, PER2, PERP, PEX11A, PEX11B, PEX13, PEX7, PFDN5, PFN2, PGGT1B, PGR, PHACTR4, PHB2, PHC2, PHF13, PHF14, PHGDH,
PHIP, PHLDA2, PHOX2A, PHOX2B, PICALM, PICK1, PIF1, PIGA, PIK3C3, PIK3CA, PIK3CB, PIK3CG, PIK3R1, PIK3R4, PIK3R5, PIKFYVE, PILRA, PIN1, PINK1, PINX1, PIP, PIP5K1A, PIP5K1C, PISD, PITPNA,
PITX2, PITX3, PIWIL2, PKD1, PKD2, PKHD1, PKN1, PKNOX1, PKP3, PLA2G10, PLA2G15, PLA2G3, PLA2G4A, PLA2G5, PLA2G6, PLAC1, PLAGL1, PLAT, PLAU, PLAUR, PLCD1, PLCD4, PLCG2, PLD1, PLD6,
PLEC, PLEKHA5, PLG, PLIN2, PLIN5, PLK1, PLK2, PLK3, PLK4, PLOD3, PLP1, PLRG1, PLSCR1, PLXNA2, PLXNA3, PLXNA4, PLXNB2, PLXNC1, PLXND1, PMAIP1, PML, PMM2, PMP22, PMS2, PNP,
PNPLA2, PNPLA6, PNPLA8, PNPO, PNPT1, POFUT2, POLB, POLD1, POLG, POLG2, POLK, POLL, POLQ, POLR1B, POLR3F, POMC, POMGNT1, POMK, POMT2, PON1, PON2, PON3, POR, POSTN, POT1,
POU2AF1, POU2F3, POU3F2, POU3F3, POU4F2, POU4F3, PPARA, PPARD, PPARG, PPARGC1A, PPARGC1B, PPBP, PPIF, PPM1A, PPM1D, PPM1K, PPP1CC, PPP1R13L, PPP1R15A, PPP1R3A, PPP1R3C, PPP1R9B, PPP4C, PPP5C, PPT2,
PRDM1, PRDM8, PRDM9, PRDX1, PRDX2, PRDX3, PRDX4, PRDX6, PREX1, PRF1, PRICKLE1, PRIMPOL, PRKAA1, PRKAA2, PRKAB1, PRKAB2, PRKAR1A, PRKCA, PRKCD, PRKCE, PRKCI, PRKCQ, PRKDC, PRKG1, PRKN,
PRLR, PRMT1, PRMT2, PRMT5, PRMT6, PRMT7, PRND, PRNP, PROKR2, PROX1, PRPF19, PRPH2, PRSS21, PSAP, PSEN1, PSEN2, PSMD4, PSME3, PSME4, PSTPIP2, PTBP2, PTCD2, PTCH1, PTEN, PTF1A,
PTGER2, PTGER4, PTGES, PTGES3, PTGS1, PTGS2, PTHLH, PTK2, PTK2B, PTK7, PTN, PTP4A2, PTPMT1, PTPN11, PTPN13, PTPN22, PTPN6, PTPRA, PTPRB, PTPRC, PTPRE, PTPRF, PTPRS, PTRH2, PTTG1,
PTX3, PUM1, PURA, PVALB, PXDN, PYGO2, QKI, QTRT1, RAB27A, RAB8A, RABGGTA, RABL2A, RAC1, RAC2, RAD18, RAD21L1, RAD50, RAD51, RAD51D, RAD54B, RAD54L, RAD54L2, RAD9B, RAE1, RAF1,
RAG1, RALBP1, RANBP1, RANBP10, RANBP9, RAP1A, RAPGEF1, RAPGEF2, RAPGEF3, RAPGEF6, RAPH1, RARA, RARRES2, RASA1, RASA3, RASD1, RASGRF1, RASGRP4, RASIP1, RASL10B, RASSF1, RASSF2, RASSF5, RASSF9, RAX,
RB1, RB1CC1, RBBP6, RBBP8, RBCK1, RBL1, RBL2, RBM19, RBM3, RBM5, RBP4, RBPJ, RBX1, RCAN1, RCHY1, RCOR2, RDH12, RECK, RECQL, RECQL4, RECQL5, REG1B, REL, RELA, RELB,
RELN, REST, RET, RETREG3, REV3L, RFX3, RGCC, RGN, RGPD1, RGS10, RGS16, RHEB, RHO, RHOB, RHOC, RHOH, RICTOR, RIF1, RIGI, RIMBP3, RIPK3, RIPK4, RIPPLY3, RIT1, RLIM,
RLN1, RNASEH1, RNASEH2B, RNASEL, RNF10, RNF128, RNF168, RNF4, RNF7, RNF8, RO60, ROBO1, ROBO2, ROBO3, ROBO4, ROCK1, ROPN1L, ROR2, RORA, RORC, ROS1, RPA1, RPGRIP1L, RPL22, RPL24,
RPL27A, RPL29, RPL38, RPS6, RPS6KA5, RPS7, RPTOR, RRAGA, RRM2B, RRN3, RTEL1, RTL1, RTN2, RTN4, RTN4R, RUNX1, RUNX2, RUNX3, RXRA, RXRB, RYR1, S100A4, S100A9, S1PR1, S1PR2,
S1PR3, SAFB, SALL1, SALL4, SAMHD1, SARM1, SAT1, SAV1, SBDS, SBNO2, SC5D, SCAMP1, SCARF1, SCHIP1, SCIMP, SCMH1, SCO2, SDC1, SDC4, SDCCAG8, SDHD, SEC23B, SEC61A1, SEL1L, SELE,
SELENOF, SELENOK, SELENON, SELENOP, SELL, SELP, SELPLG, SEMA3A, SEMA3C, SEMA3F, SEMA4A, SEMA4C, SEMA7A, SENP1, SEPTIN12, SEPTIN4, SEPTIN9, SERPINB1, SERPINB5, SERPINB9, SERPINE2, SERTAD2, SESN2, SETD1A, SETD5,
SETD7, SETDB1, SFN, SFRP2, SGCE, SGMS1, SGMS2, SGO1, SGPL1, SGPP1, SGSH, SH2B3, SH2D3C, SH3BP2, SH3GLB1, SHARPIN, SHC1, SHH, SIGIRR, SIGLEC15, SIGLEC8, SIK3, SIM1, SIN3B, SIRT1,
SIRT2, SIRT3, SIRT6, SIRT7, SIX1, SKI, SKIL, SKOR2, SKP2, SLC12A6, SLC13A5, SLC15A2, SLC17A5, SLC18A1, SLC18A2, SLC1A1, SLC1A2, SLC1A3, SLC20A1, SLC22A3, SLC25A12, SLC25A19, SLC25A23, SLC25A25, SLC25A31,
SLC25A4, SLC26A1, SLC26A2, SLC26A3, SLC26A8, SLC27A1, SLC27A2, SLC27A4, SLC29A3, SLC2A1, SLC2A4, SLC31A1, SLC35C1, SLC37A4, SLC3A2, SLC40A1, SLC4A1, SLC4A2, SLC4A3, SLC4A7, SLC6A3, SLC7A1, SLC7A11, SLC8A1, SLCO2A1,
SLIRP, SLIT2, SLX1A, SLX4, SMAD1, SMAD3, SMAD4, SMAD5, SMAD7, SMAP1, SMARCA1, SMARCA4, SMARCA5, SMARCAL1, SMARCB1, SMARCC2, SMC1A, SMC1B, SMC3, SMCHD1, SMCP, SMG1, SMN1, SMO, SMOC1,
SMPD1, SMUG1, SMURF2, SMYD1, SNAI1, SNAPIN, SNCA, SNCG, SNPH, SNRPN, SNX27, SOD1, SOD2, SORBS3, SORT1, SOS1, SOSTDC1, SOX1, SOX10, SOX11, SOX2, SP2, SP3, SPACA1, SPAG16,
SPAG6, SPART, SPATA22, SPEF2, SPI1, SPIB, SPINK2, SPINT1, SPMAP2, SPO11, SPOP, SPOUT1, SPP1, SPPL2A, SPTAN1, SPTBN1, SPTLC2, SQSTM1, SRR, SRRT, SSBP3, SSR3, SSTR1, ST14, ST3GAL4,
ST3GAL6, STAG1, STAT1, STAT3, STAT5A, STAT6, STC2, STEAP3, STEAP4, STIL, STIM1, STIM2, STIP1, STK11, STK25, STK4, STK40, STUB1, STXBP2, SUCLA2, SUCO, SUDS3, SULF1, SULF2, SUMF1,
SUMO1, SURF1, SUZ12, SV2A, SWAP70, SYCE1, SYCP2, SYF2, SYK, SYN3, SYNE2, SYNGAP1, SYT7, SYVN1, TAB1, TACC3, TADA3, TAF10, TAF4, TAF4B, TAF7L, TAL1, TALDO1, TAMALIN, TARDBP,
TAS1R1, TASP1, TAX1BP1, TBC1D1, TBC1D10A, TBC1D20, TBC1D4, TBPL1, TBX1, TBX20, TBX21, TBX22, TBX4, TBX6, TBXT, TCAP, TCF3, TCF7L2, TCOF1, TCTN1, TCTN2, TDG, TDO2, TDP1, TDP2,
TDRD1, TDRD5, TDRD6, TDRD7, TDRD9, TDRKH, TECPR1, TEKT2, TEKT3, TEKT4, TENM4, TENT2, TERB1, TERC, TERF1, TERF2IP, TERT, TET1, TET2, TEX15, TFAM, TFAP2A, TFAP2B, TFAP2D, TFB1M,
TFRC, TGFB1, TGFB2, TGFB3, TGFBI, TGFBR2, TGFBR3, TGIF1, TGM2, TGS1, THAP11, THBD, THBS1, THBS2, THEM5, THEMIS2, THOC1, THRA, THRB, TIAM1, TICAM1, TIGAR, TIMD4, TIMP3, TINF2,
TIPE2, TJP2, TK2, TLE3, TLN2, TLR2, TLR4, TLR5, TLR7, TLR9, TLX1, TMED10, TMEM107, TMEM109, TMEM119, TMEM127, TMEM64, TMEM67, TMF1, TMOD3, TMPO, TMPRSS3, TMTC3, TNF, TNFRSF10A,
TNFRSF11A, TNFRSF11B, TNFRSF18, TNFRSF1A, TNFRSF1B, TNFRSF21, TNFRSF25, TNFRSF9, TNFSF14, TNFSF15, TNIK, TNIP1, TNKS, TNP1, TNP2, TNRC6A, TNS1, TNS3, TOB1, TOB2, TOP1MT, TOP2B, TOP3A, TOP3B, TOPBP1,
TOR1A, TOR1AIP1, TP53, TP53BP1, TP53BP2, TP53INP1, TP63, TP73, TPBG, TPGS1, TPP1, TPP2, TPSAB1, TPT1, TPX2, TRADD, TRAF1, TRAF2, TRAF3IP2, TRAF4, TRAF6, TRAIP, TREX1, TREX2, TRIM24,
TRIM27, TRIM28, TRIM54, TRIM66, TRIO, TRIP11, TRIP12, TRIP13, TRPC5, TRPM2, TRPM7, TRPV1, TRPV2, TRPV5, TSC1, TSC2, TSC22D3, TSG101, TSIX, TSN, TSPYL2, TTBK2, TTL, TTLL1, TTLL5,
TTN, TTYH1, TUB, TUBA1A, TUBB2B, TUBB3, TUBG1, TULP1, TULP3, TUT4, TWIST1, TWIST2, TWSG1, TXN, TXN2, TXNIP, TXNRD1, TXNRD2, TYK2, TYR, TYROBP, UACA, UBA3, UBC, UBD,
UBE2B, UBE2I, UBE2K, UBE3A, UBE4B, UBR2, UBR4, UBR5, UCHL3, UCHL5, UCP1, UCP2, UCP3, UGCG, UHMK1, UHRF1, UIMC1, ULK1, ULK4, UMOD, UNC5A, UNC5B, UNC5C, UNC5D, UNG,
UPF1, UQCRFS1, USE1, USH1G, USO1, USP1, USP10, USP14, USP22, USP4, USP44, USP47, UTF1, VAC14, VAMP7, VASN, VAX1, VAX2, VCF1, VCL, VCP, VDAC3, VDR, VEGFA, VEZT,
VHL, VIM, VIPR1, VPS41, VPS54, VRK1, VTI1B, WAS, WASHC1, WASL, WDPCP, WDR1, WDR19, WDR35, WDR83, WNT2, WNT5A, WNT6, WNT7B, WRN, WT1, WWOX, WWP1, WWTR1, XBP1,
XDH, XIAP, XIRP2, XIST, XPA, XPC, XRCC2, XRCC4, XRCC5, XRCC6, XYLT1, YBX1, YBX2, YWHAE, YWHAQ, YY1, ZBTB16, ZBTB17, ZBTB18, ZBTB32, ZBTB7C, ZC3H12A, ZC3HC1, ZDHHC13, ZDHHC17,
ZEB2, ZFAND2A, ZFAND5, ZFP36, ZFP36L1, ZFP42, ZFP57, ZFPM1, ZGLP1, ZIC3, ZMIZ1, ZMPSTE24, ZNF148, ZNF24, ZNF274, ZNF277, ZNF281, ZNF367, ZNF423, ZNF830, ZP2, ZP3, ZPBP, ZPR1, ZYX
